Set: nci-h146 cell
Species: Homo sapiens
Database: Harmonizome dataset TISSUES Text-mining Tissue Protein Expression Evidence Scores
Description: Small cell lung cancer cell line. (BRENDA Tissue and Enzyme Source Ontology, BTO_0003024)
Set type: tissue
Association: protein-tissue associations from automated text-mining of biomedical literature
Measurement: association by text-mining

Genes (8):
SOCS2 CXCL5 BCL2L11 IGF1R IGF2 INSR AKT1 IGF1
